MP_INCREASED_STEREOTYPIC_BEHAVIOR
Mus musculus, MSigDB 2026.2.Mm, Mammalian Phenotype Ontology

more frequent incidence of repetitive, invariant, perseverative motor patterns that do not appear to be purposeful

Exact source: MP:0001409

Members (53):
- Adgrl3 (adhesion G protein-coupled receptor L3)
- Adnp (activity-dependent neuroprotective protein)
- Akr1c14 (aldo-keto reductase family 1, member C14)
- Anks1b (ankyrin repeat and sterile alpha motif domain containing 1B)
- Arhgap32 (Rho GTPase activating protein 32)
- Arhgef11 (Rho guanine nucleotide exchange factor 11)
- Arid1b (AT-rich interaction domain 1B)
- Atp2b1 (ATPase, Ca++ transporting, plasma membrane 1)
- Bex3 (brain expressed X-linked 3)
- Cacna1c (calcium channel, voltage-dependent, L type, alpha 1C subunit)
- Ccdc28b (coiled coil domain containing 28B)
- Cntnap2 (contactin associated protein-like 2)
- Crebbp (CREB binding protein)
- Dnmt3a (DNA methyltransferase 3A)
- Drd3 (dopamine receptor D3)
- Eif4ebp2 (eukaryotic translation initiation factor 4E binding protein 2)
- Elfn2 (leucine rich repeat and fibronectin type III, extracellular 2)
- Fez1 (fasciculation and elongation protein zeta 1)
- Fmr1 (fragile X messenger ribonucleoprotein 1)
- Frrs1l (ferric-chelate reductase 1 like)
- Gabrb3 (GABRB3, gamma-aminobutyric acid type A receptor subunit beta 3)
- Gpr88 (G-protein coupled receptor 88)
- Gprasp2 (G protein-coupled receptor associated sorting protein 2)
- Grxcr1 (glutaredoxin, cysteine rich 1)
- Hcn2 (hyperpolarization-activated, cyclic nucleotide-gated K+ 2)
- Hgs (HGF-regulated tyrosine kinase substrate)
- Htra2 (HtrA serine peptidase 2)
- Impa1 (inositol (myo)-1(or 4)-monophosphatase 1)
- Jakmip1 (janus kinase and microtubule interacting protein 1)
- Kif3b (kinesin family member 3B)
- Lrfn2 (leucine rich repeat and fibronectin type III domain containing 2)
- Mecp2 (methyl CpG binding protein 2)
- mt-Nd6 (NADH dehydrogenase 6, mitochondrial)
- Nexmif (neurite extension and migration factor)
- Nlgn3 (neuroligin 3)
- Pak2 (p21 (RAC1) activated kinase 2)
- Pdzd8 (PDZ domain containing 8)
- Pten (phosphatase and tensin homolog)
- Sh3rf2 (SH3 domain containing ring finger 2)
- Shank2 (SH3 and multiple ankyrin repeat domains 2)
- Shank3 (SH3 and multiple ankyrin repeat domains 3)
- Slc6a3 (solute carrier family 6 (neurotransmitter transporter, dopamine), member 3)
- Slc6a4 (solute carrier family 6 (neurotransmitter transporter, serotonin), member 4)
- Slc9a9 (solute carrier family 9 (sodium/hydrogen exchanger), member 9)
- Syngap1 (synaptic Ras GTPase activating protein 1 homolog (rat))
- Tafa3 (TAFA chemokine like family member 3)
- Taok1 (TAO kinase 1)
- Tcf20 (transcription factor 20)
- Tmem266 (transmembrane protein 266)
- Tnc (tenascin C)
- Tshr (thyroid stimulating hormone receptor)
- Zdhhc17 (zinc finger, DHHC domain containing 17)
- Zswim6 (zinc finger SWIM-type containing 6)
